# hydrolase activity, acting on carbon-nitrogen (but not peptide) bonds, in linear amides

Organism: Homo sapiens
Source: Harmonizome dataset GO Molecular Function Annotations
Set type: molecular function
Association: gene-molecular function associations from curated gene annotations
Measurement: association by literature curation

Catalysis of the hydrolysis of any non-peptide carbon-nitrogen bond in a linear amide. (Gene Ontology, GO_0016811)

Genes (61):
- HDAC1 (histone deacetylase 1)
- AMDHD2 (amidohydrolase domain containing 2)
- AFMID (arylformamidase)
- NAALAD2 (N-acetylated alpha-linked acidic dipeptidase 2)
- VNN3P (vanin 3, pseudogene)
- HDAC6 (histone deacetylase 6)
- MTA2 (metastasis associated 1 family member 2)
- ACER2 (alkaline ceramidase 2)
- HDAC4 (histone deacetylase 4)
- ASPA (aspartoacylase)
- SIRT3 (sirtuin 3)
- ATXN3L (ataxin 3 like)
- SALL1 (spalt like transcription factor 1)
- ASAH1 (N-acylsphingosine amidohydrolase 1)
- NTAQ1 (N-terminal glutamine amidase 1)
- AGA (aspartylglucosaminidase)
- SIRT1 (sirtuin 1)
- HDAC5 (histone deacetylase 5)
- UPB1 (beta-ureidopropionase 1)
- VNN2 (vanin 2)
- ASRGL1 (asparaginase and isoaspartyl peptidase 1)
- SIN3B (SIN3 transcription regulator family member B)
- BTD (biotinidase)
- FAAH (fatty acid amide hydrolase)
- ASAH2 (N-acylsphingosine amidohydrolase 2)
- PGLYRP1 (peptidoglycan recognition protein 1)
- BRMS1L (BRMS1 like transcriptional repressor)
- VNN1 (vanin 1)
- ACER1 (alkaline ceramidase 1)
- PIGL (phosphatidylinositol glycan anchor biosynthesis class L)
- SUDS3 (SIN3A corepressor complex component SDS3)
- ACR (acrosin)
- PGLYRP4 (peptidoglycan recognition protein 4)
- NACC2 (NACC family member 2)
- HDAC7 (histone deacetylase 7)
- ACY1 (aminoacylase 1)
- HDAC3 (histone deacetylase 3)
- GLS (glutaminase)
- NTAN1 (N-terminal asparagine amidase)
- SIN3A (SIN3 transcription regulator family member A)
- HDAC11 (histone deacetylase 11)
- ASPG (asparaginase)
- PGLYRP2 (peptidoglycan recognition protein 2)
- PGLYRP3 (peptidoglycan recognition protein 3)
- HDAC2 (histone deacetylase 2)
- HDAC9 (histone deacetylase 9)
- PDF (peptide deformylase, mitochondrial)
- SIRT6 (sirtuin 6)
- BRMS1 (BRMS1 transcriptional repressor and anoikis regulator)
- SIRT5 (sirtuin 5)
- NIT2 (nitrilase family member 2)
- ACER3 (alkaline ceramidase 3)
- HDAC8 (histone deacetylase 8)
- SIRT2 (sirtuin 2)
- DARS1 (aspartyl-tRNA synthetase 1)
- SIRT7 (sirtuin 7)
- ACY3 (aminoacylase 3)
- CAT (catalase)
- GLS2 (glutaminase 2)
- HDAC10 (histone deacetylase 10)
- NGLY1 (N-glycanase 1)

Link: http://amigo.geneontology.org/amigo/term/GO:0016811
